microRNA set: Ccdc157
Species: Mus musculus
Database: miEAA, NPInter precursor

microRNAs (5):
mmu-mir-148a, mmu-mir-148b, mmu-mir-152, mmu-mir-302a, mmu-mir-494
